Gene group: Remodeling and spacing factor complex (RSF)
Species: Drosophila melanogaster
Database: FlyBase gene groups
Identifier: FBgg0001789
Parent terms: subgroup of Iswi complexes (ISWI)

Members (2):
- CG8677 (uncharacterized protein)
- Iswi (Imitation SWI)
